keratoconus
Homo sapiens, Harmonizome dataset HPO Gene-Disease Associations

A corneal disease characterized by structural changes within the cornea causing it to thin and change, leading to a protruding conical shape. (Human Disease Ontology, DOID_10126)

Link: http://compbio.charite.de/hpoweb/showterm?id=HP:0000563
Set type: phenotype
Association: gene-phenotype associations by mapping disease genes to disease phenotypes
Measurement: association by data aggregation

Genes (15):
AIPL1 ANTXR1 COL3A1 CRB1 CRX GUCY2D LMX1B PIEZO2 PLOD1 PRDM5 RPE65 RPGRIP1 SLC2A10 VSX1 ZNF469
